Organism: Homo sapiens
Source: Enrichr library BioPlex 2017
Set type: proteins that physically interact with the named protein or belong to its complex
Resource: http://bioplex.hms.harvard.edu/

Genes (30):
PARD6B, POGLUT1, CAVIN1, ZNF317, RPS4X, EGFL6, SCCPDH, WNT9B, LYZL2, CPA6, CHRDL1, WFDC10A, COPS7B, GAST, RBFA, RSPO1, MRPS34, FOSL2, YJU2B, GAS2L1, CLEC3A, NKAP, SERPINA5, LYZL1, TRMT10C,
ODAD4, MRPS24, ZBBX, MRM1, ANGPT2

Gene list: HECTD3
